Organism: Homo sapiens
Source: ChEA3 tissue library, lung
Content: genes co-expressed with the factor in samples of this tissue

Co-expressed genes (300):
KMT2C, AKAP9, VPS13B, RP11-1023L17.1, CHD9, ANKRD36, SHPRH, SZT2, CPLANE1, CFLAR, UBN2, NPIPB4, BPTF, GCC2, SMG1P1, TET2, ZBTB37, CCDC144BP, ASH1L, VPS13C, MBD5, ARID1B, BLTP1, SMG1, PHC3,
BRWD1, REV3L, ZNF280D, KANSL1L, N4BP2L2, TIGD1, SPG11, PATJ, AGO3, SPDYE16, ATAD2B, ADAM32, NBEAL1, KANSL1, VPS13D, NOPCHAP1, MDM4, TUT4, LRIG2, USP34, LPP, BMS1P1, RP11-274B21.1, WDFY3, POLR2J3,
CHD2, MPV17L, UTRN, SCAF11, MON2, JMJD1C, SFT2D2, DOP1A, SMAD2, INTU, CLASP2, PLEKHA5, HERC1, HECTD4, ATRX, RGPD5, REL, NBPF19, DMXL1, DDHD1, ATM, TTN, AP000769.1, GOLGB1, CEP350,
ZNF621, FRK, LRRC37A4P, SYNE1, ALMS1, BIRC6, PFN1P2, HOOK3, NBPF9, FER, ABCA5, HELZ, FBXL20, ODF2L, ALPK1, DIP2C-AS1, MRTFB, ZNF407, PHIP, DGKH, ZNF91, RPAP2, RNF213, NPIPB5, TULP4,
NKTR, FRYL, PCM1, PARP14, SNX13, ZFYVE16, ZNF292, RALGAPA2, HERC2P9, TMEM14EP, NAIP, NF1, MYCBP2, CSPG4P12, TBCK, LRBA, VPS13A, CH17-472G23.4, SETX, SETD2, DMTF1, TOR1AIP2, ATP9B, ZNF37BP, CCDC186,
BRD10, MACF1, PDE4DIP, ITPR2, SPATA6L, HIVEP1, AKAP13, NFX1, B4GALNT2, CLN5, ZBED6, SCAPER, RP11-1023L17.2, XRN1, INO80D, TSHZ2, DST, FSIP2, ABCA6, LRRC37A2, DIAPH2, RP11-1264N5.1, NBPF12, KIAA0825, FBXO15,
TNRC6B, RC3H1, S100PBP, FAM241A, NFAT5, ANKRD36B, ZNF254, UBR2, TAS2R30, DMD, SMG1P3, CCDC144A, NEDD4, XAF1, ZNF442, CHD6, TRIP11, RP11-453N18.1, GPATCH2L, ATXN3, CCSER1, PEAK1, UBR3, ATG2B, SPTLC3,
HLA-DQA1, BRAF, MLYCD, ADGRV1, ZNF451, ZNF780B, ASTN2, NOTCH2NLA, MGA, AAK1, TRPM7, ZNF33A, TTC6, NBPF14, PHF3, FGD4, ANKRD12, FAM228B, DMXL2, MIPOL1, PLEKHM3, TOGARAM1, ZNF224, SNX29, PRSS48,
ZNF264, DDX3P1, ERVW-1, PUS7L, SETBP1, COBLL1, PLEKHM1P1, NIPBL, ELK4, EPB41L4A, LRRTM2, KIAA1328, GOLGA2P5, PPIP5K2, ZC3H6, HYDIN2, RANBP17, KPNA5, MCTP2, SENP6, PIK3C3, MTRNR2L11, SBF2, MCM9, MED13L,
ZNF124, BDP1, POLK, ENOSF1, NRDE2, RICTOR, WDPCP, PPP1R12B, ZNF678, ZNF782, USP15, GTF2IP20, ZNF493, EVI5, LCOR, ARHGEF38, STARD9, ZNF460, ANGEL2, ZMYM2, ANKRD36C, EPC1, SLC60A2, GK5, RP11-484L7.2,
OPHN1, SYNE2, SREK1, ZNF780A, MAST4, NCOA2, CEP112, CYP46A1, ZDHHC21, BCAS3, RP11-9J18.1, RP11-98J23.1, HMBOX1, USF3, ARL17A, ZNF160, BOD1L1, RGPD8, PRRC2C, TTC34, RREB1, C2CD3, ZNF814, RNPC3, ATOSA,
TAOK1, ZNF562, EP300, ABCC9, ERCC6L2, ZNF445, ZNF708, AFF1, ZNF518A, CFAP69, MKRN5P, AC159540.14, ZNF471, MED13, ALOX12P2, ABI2, HELB, NR2C2, LCLAT1, PIKFYVE, PPP1R9A, TANC2, SULT1B1, ZSCAN30, NPHP3

Transcription factor: BAZ2B (bromodomain adjacent to zinc finger domain 2B)
